Organism: Homo sapiens
Source: ChEA3 tissue library, lymphatic
Content: genes co-expressed with the factor in samples of this tissue

Co-expressed genes (300):
ADARB1, SOX2, TRDV1, ODAD2P1, CA1, KIR2DL5A, USP44, CRYGD, HBD, XKRY, LGALS9C, SLCO4C1, MLC1, AKAP5, RP11-357E16.1, PRYP1, KIR3DS1, XKRYP7, KIR2DS1, HBB, TRGV5, PRSS33, RMP64, PRY, ABHD17AP6,
PRDM16, TNFRSF9, EZHIP, ILDR2, LPAR3, LGALS9B, KRT18P62, PTGR3, BMP7, IGDCC3, RPL7L1P8, RARRES2P1, RP11-748L13.7, MMP23B, SVOPL, AC007742.3, ELOCP26, WDR82, SPRY2, IGHJ2P, PRKCH, SYNPR, HSPA8, RPS4X, RP11-432I13.5,
TMEM178A, AKR1D1P1, RPL22P5, HNRNPLP2, CTSG, GLI3, KCNH2, CTBP2, ABLIM1, RPS2P55, WNT8B, RFK, LRIG1, LBH, RORB, ZBTB2, EOMES, NRROS, FBXO34, EIF3E, NDUFA5P10, SLAIN2, TAF5L, CHSY1, EPB41L2,
SEC31B, PJA2, MEX3C, LMO4, RAD23B, DDX50, RPL7, KLRG1, ITM2A, PDGFD, RTL3, CDYL, PPM1B, EIF1P4, NUDT10, BMI1, TENT4B, CYRIA, RPL30, TRBJ1-4, MSL2, TRBJ1-1, PRSS57, SIRT1, STK38L,
TRDJ4, RP11-640M9.4, ITGAD, PTPN12, PREP, LY6G6F, AMER1, ZMYND11, ETV3, CDY5P, CDY9P, SGCE, ADGRL2, CUL1, FMC1-LUC7L2, LSM14A, PIP4K2B, GBP6, NDNF, CCNJL, PTGS2, LAYN, PM20D2, PPAN-P2RY11, HOMER1,
BAZ1B, NAP1L3, RYBP, PNMA1, STAU2, KIR2DL5B, USP25, CRYGB, NUDT11, RPS25, DDHD2, THRA, PLCB1, RAVER2, FAM168B, CTDSP2, UBQLN1, TERF2IP, BLMH, FGFR1, PGM5, CMC1, RP11-46I8.4, GOPC, RPS15A,
WDR7, HABP4, UBASH3B, GREB1, ALG1L11P, AGGF1P3, ST8SIA6, P2RY11, HSP90AA1, EMCN, RYK, GASK1A, CRYGFP, PER2, TPT1, HEY2, GPD1L, SV2B, SPRY1, BMERB1, TRBJ1-3, SPOP, CXCL3, NBR1, RPS3A,
SEC14L1, RPL23AP42, LRRCC1, JOSD1, DEFA4, FBXL3, ZSCAN4, NR4A2, HAS3, CNOT6, RP11-136C24.3, HNRNPH3, NUDT4, PCNP, APBA2, RAPGEF4, KLRD1, ZCCHC14, NFE2L2, FMN2, CBX1, CCNT1, KCNQ5, NR3C2, TRAJ60,
RP11-100G15.7, MPP7, PRSS21, RPL7AP28, DNAJC21, SLMAP, VGLL4, PPP2CB, MTMR12, NACA, CEP68, NCOA1, DNAJC18, REV1, RPL26, EEF1A1, VEZF1, KAT6B, SEL1L2, ZNF664, LHFPL6, ATF2, SH3KBP1, LRIT2, ANKIB1,
MPO, SYT6, TMEM252, SLC26A5, WAC, USP53, CCDC117, TSLIG3B, NPM1, ZHX1, RARRES2P2, STOM, EEIG2, CCSER2, MXI1, RPL22, PLXND1, SIRPG, RHAG, IL33, APOD, PDLIM1, BX842568.2, PHF2, ASXL2,
THAP12, JADE1, MAN1A1, RPL27, DAB2IP, SMAD4, MORF4L1, CXCL2, RBM15B, HNRNPUL1, GLRB, RP11-403B2.3, AREG, SENP6, PITPNC1, CDON, RBMXL1, C8orf88, RASA1, ELANE, ENTREP1, PSIP1, CRTAP, ICE1, FXR1,
TRGC2, GTF2IP4, ADD3, TVP23C-CDRT4, CDKN1B, PKMP3, MAP4K3, ITGA4, PIK3CA, SNX9, ZNF853, MSRB3, ZXDB, CRIP1P2, CAB39, LANCL1, PIP4K2A, LAMP1, TMEM47, CEP120, EFNB2, IPO5, BRD7, ATP8B1, RASSF9

Transcription factor: TSHZ1 (teashirt zinc finger homeobox 1)
